autosomal dominant intellectual developmental disorder 11
Rattus norvegicus, Alliance of Genome Resources disease annotations

An autosomal dominant intellectual developmental disorder that has material basis in an autosomal dominant mutation of the EPB41L1 gene on chromosome 20q11.23.

Identifier: DOID:0070041
Synonyms: autosomal dominant mental retardation 11; autosomal dominant non-syndromic intellectual disability 11; chromosome 20q11-q12 deletion syndrome; EPB41L1-RELATED CONDITION; INTELLECTUAL DISABILITY, AUTOSOMAL DOMINANT 11; MRD11
Parent terms: is a autosomal dominant intellectual developmental disorder
Evidence codes: IEA electronic annotation

Associated genes (1):
- Epb41l1 (erythrocyte membrane protein band 4.1-like 1): implicated via orthology, IEA based on EPB41L1 (Hsa)
